Organism: Homo sapiens
Source: Harmonizome
Chemical ligand-receptor interactions curated by experts

FPR2 (uPar fragment)
IL1B (canakinumab)
KCNJ2, KCNJ4 (putrescine; A four-carbon alkane-alpha,omega-diamine. It is obtained by the breakdown of amino acids and is responsible for the foul odour of putrefying flesh. (Chemical Entities of Biological Interest Ontology, CHEBI_17148))
F2RL1 (GB 110)
F2 (lepirudin)
CHRNA4 (varenicline)
AR (methyltrienolone)
TACR1 (L-703 606)
OPRK1 (ICI 204448)
DRD1, DRD2, DRD3, DRD4 (prochlorperazine; A member of the class of phenothiazines that is 10H-phenothiazine having a chloro substituent at the 2-position and a 3-(4-methylpiperazin-1-yl)propyl group at the N-10 position. (Chemical Entities of Biological Interest Ontology, CHEBI_8435))
GGCX (anisindione)
P2RY4 (MRS2927)
BRS3, GRPR, NMBR (MK-5046)
PMVK ((R)-5-diphosphomevalonate)
EP300, KAT2B (H3-CoA-20)
HTR1A, HTR7 (buspirone; An azaspiro compound that is 8-azaspiro[4.5]decane-7,9-dione substituted at the nitrogen atom by a 4-(piperazin-1-yl)butyl group which in turn is substituted by a pyrimidin-2-yl group at the nitrogen atom. (Chemical Entities of Biological Interest Ontology, CHEBI_3223))
GABBR1 (CGP 56999A)
HCAR2 (MK 1903)
AGTR1 (valsartan)
DHODH (leflunomide; A monocarboxylic acid amide obtained by formal condensation of the carboxy group of 5-methyl-1,2-oxazole-4-carboxylic acid with the anilino group of 4-(trifluoromethyl)aniline. The prodrug of teriflunomide. (Chemical Entities of Biological Interest Ontology, CHEBI_6402))
GABRA1, GABRA2, GABRA3, GABRA5 (flunitrazepam)
MS4A1 (obinutuzumab)
SLC6A2, SLC6A3 (mazindol)
HTR6 (dihydroergocristine)
SSTR1, SSTR2, SSTR3, SSTR5 (pasireotide)
NR1H5P (desmosterol; A cholestanoid that is cholesta-5,24-diene substituted by a beta-hydroxy group at position 3. It is an intermediate metabolite obtained during the synthesis of cholesterol. (Chemical Entities of Biological Interest Ontology, CHEBI_17737))
SIGMAR1 (NE-100)
P2RY11, TRPM2 (NAD)
P2RY12 (BX 667)
DHODH (teriflunomide)

Collection: Guide to Pharmacology Chemical Ligands of Receptors
